# ncRNA deadenylation (GO:0110008)

Organism: Homo sapiens
Source: miEAA, GO Annotations indirect mature

microRNAs (9):
- hsa-miR-557
- hsa-miR-215-5p
- hsa-miR-376a-2-5p
- hsa-miR-377-3p
- hsa-miR-521
- hsa-miR-192-5p
- hsa-miR-507
- hsa-miR-8485
- hsa-miR-124-3p
